Organism: Homo sapiens
Source: Enrichr library ARCHS4 TFs Coexp
Set type: genes whose expression correlates most with the named gene across public RNA-seq samples
Resource: http://amp.pharm.mssm.edu/archs4

Genes (299):
TLR7, MYO1G, FOSL2, CREG1, MBD2, SLC43A3, KDM6B, SBNO2, MCOLN2, SH2B3, OAS2, CTSZ, ACOD1, TNFAIP6, CD68, SIGLEC9, PTPRJ, RUNX3, PSAP, CCRL2, FNBP1, HELZ2, PTPN1, TRPM2, HLA-B,
DRAM1, NFKBIA, NFKBIE, IFI30, ADGRE1, USP12, RIPK1, PI4K2B, IFIT3, DTX3L, TNFAIP2, DUSP2, BCL2A1, ICAM1, IL1RN, PLAUR, TRAPPC10, IL15RA, CSK, STAT6, HERC5, DOT1L, AMPD3, HCLS1, CXCL2,
EDEM1, SLC31A2, TNFSF9, DSE, IFNGR2, PFKFB3, TNF, COXFA4L3, CD83, LAMP1, N4BP1, EHD1, STAT1, CXCL3, RAP1A, TFEC, PPP1R18, KLF13, RELA, EPSTI1, RELT, HLX, LGMN, ARID5A, TRIM25,
OGFR, THEMIS2, LHFPL2, SERPINB2, RASSF5, TNFAIP8, LAP3, GPR132, VAV1, DHX58, MAN2B1, IRF1, FBRS, PIM3, IL2RA, GRN, RNF19B, TLR2, PTGS2, HCK, CD40, IL10, SLC15A3, MMP19, NEURL3,
NCF2, ARHGAP31, WARS1, ISG20, OAS3, NFKBID, CYTIP, LGALS9, RSAD2, IL6, CHMP4B, OAS1, NINJ1, ATP13A3, GMIP, IL4I1, GBP1, MX2, CD48, TYROBP, TYMP, CTSS, GPR84, CYTH1, SOCS1,
ZC3H12A, PILRA, PML, DUSP5, CCR1, NRROS, CSRNP1, SNX9, ETV3, MGAT1, NR4A3, PLK3, PLEKHM2, NOD2, SOCS3, PPIF, UNC93B1, DOCK2, LAPTM5, LILRB1, CYBB, CD53, ZNRF2, NFKB2, TRAF3,
MSN, IER3, CH507-9B2.1, SIRPA, RELB, CYLD, NIPAL4, STK40, C1QC, TNIP3, RFTN1, CCL3L3, PARP14, B4GALT5, APOL3, VASP, ETV3L, ADORA2A, LILRB2, FCGRT, TOM1, ELL, CCR5, CCR7, SIGLEC1,
TNIP1, LCP2, ZNFX1, AC013444.1, TICAM1, KCNN4, HLA-DRB3, CXCL16, HIVEP2, STX11, EBI3, HLA-A, LYN, PLEKHO1, PSTPIP2, PIK3AP1, METRNL, EHD4, SOD2, LILRB4, NCKAP1L, IFNA2, MAP2K3, MYD88, IL27,
SPHK1, SAMD9L, ABCD1, BCL3, HCAR2, EMILIN2, KMO, MAPKAPK2, FFAR3, PPTC7, HAPLN3, OSCAR, IRF7, MSC, GPR137B, FUCA1, IL1B, DENND5A, GBP2, IFI35, ABTB2, INSIG1, SAMSN1, MX1, FOLR2,
AHR, CMPK2, ZNF267, GRAMD1A, SLC2A6, IRAK2, C1QA, IFIT2, CD4, PRKCD, IRF8, HLA-DRB1, TNFRSF14, BATF, PLEK, C3AR1, FLVCR2, LCP1, TSPAN33, CEBPB, CD163, SLC43A2, STAT5A, IL1A, FCER1G,
EPOP, BIRC3, SQOR, STAB1, MPEG1, NPL, ARHGEF2, TAP1, NLRP3, ADGRE2, RAB35, FERMT3, CD274, ADPRH, PLEKHO2, KHNYN, OASL, PIK3R5, ZFYVE26, C5AR1, CD80, RAPGEF1, IRF5, SRC, SLAMF7,
CD86, GCH1, DOCK10, TNFRSF1B, XXBAC-BPG246D15.9, TNFAIP3, PARP12, USP18, IL10RA, LITAF, MS4A7, NFKBIZ, TAP2, IFIH1, SGPP2, CHST11, LACTB, MAP3K8, GNA13, MYO9B, CXCL8, TLR4, ISY1-RAB43, LPXN

Gene list: NFKB1 human tf ARCHS4 coexpression
